mmu-miR-503
Mus musculus, Enrichr library TargetScan microRNA 2017

Set type: predicted targets of a microRNA
Resource: http://www.targetscan.org/

Genes (1689):
Runx1t1 Cacna1e Pabir1 Ippk Mims2 Pknox2 Ptpdc1 C3ORF38 Pik3c2a Ube4b Pcdha10 Slc25a38 Plag1 Ano6 Pura Cep104 Sel1l Plxnc1 Shisa7 Ndst3 Kif16b Ccng2 Aff1 Synpo2 Pkhd1
Pnma8b Eps8 Homer1 C1ORF115 Abi2 Shisal2b Slc24a2 Slc31a1 Mlxip Faxc Ikzf2 Dhx35 Raf1 Uhmk1 Ubap2l Btg2 Podxl Slc4a7 Ssh2 Erlin2 Ptpn14 Acsl4 Asph Nisch Hpn
Iffo2 Rdh13 Acvr2a Cldn12 Sipa1l3 Dyrk1b Lhx3 Rnf125 Trdmt1 G6pc2 Gcnt1 C14ORF37 Prrc2c Rasl10b Atp9a Mfsd2a Pmp2 Rad9b Casp2 Kcnj11 Sh3tc2 Efr3b Heatr1 Sgk1 Dnaja2
Svop Zic5 Siae Faf2 Cnot6l Zfp689 NOTCH2NL Scamp1 Srpra Aldh8a1 Zfp423 Phlda2 Mecr Med28 Marveld2 Stard8 C1ORF226 Atf7 Usp47 Irag1 Rgp1 Socs5 Ccdc6 Tmcc1 Kif1c
Tcaim Cfap45 Nedd4l Cdc25a Dhx33 Dgat2 Abtb2 Sort1 Fndc8 Insr Ralgps1 Ehhadh Snn Peg10 Hmgcs2 Cdk5r2 Tmcc3 Dedd Zfp629 Olr1 Arhgef10 Fem1c Cd4 Usf1 Snrpe
Cnnm3 Extl3 Cdk5r1 Vwa1 Eda Hs6st2 Bnc2 Rab10 Eno1 C10ORF88 Tmbim6 Secisbp2l Btg1 Pcsk5 Aak1 Enpp4 Aatk Cdh13 Vegfa Pgap2 Plekhn1 Yod1 Bcl11b Fuca1 Gpr107
St3gal5 Plpp1 Grin2b Anapc11 Wbp11 Fnip2 Mcf2l Tmem92 Sik1 Tube1 Ptchd1 Cbx5 Gabpa Klf8 Prelp Pknox1 Ipo8 Efnb2 Vezf1 Lyn Tfec Spaca7 Bcat1 Tacc1 Atp8a2
Ipo7 Nfia Nufip2 Gmpr Ahr Hnrnpa1 Vgll3 Fam219a Kash5 Ssr1 ZNF831 Pcsk1 KIAA1324 Rfc1 Abhd13 CES3 Hspg2 Myo5b Pi4k2a Cxcl9 Ptprd Fbxw7 Lifr Rad54b Irs2
Epb41l5 Pcdha3 Dido1 Mapk8ip2 Mib1 Chrna10 Ppm1a Kat14 Ppt2 Slc7a1 Slc7a2 Setd6 Arfip2 Ensa Copz1 Capn5 Naa15 Slc9a6 Apln Cnst Tmem98 Slc12a6 Nsl1 Lrp8 Ctr9 Slc48a1
Pgap3 Pcnt Znrf3 Tspan14 Sdc3 Rbfox2 LINC01565 Kif1b Def8 Pip4p2 Tifa Csrnp3 Sec16a Mprip Pou2f1 Ak4 Klf11 Arhgap26 Nhlrc3 Klhl2 Mob4 Pigk Ndufb11 Fam135a Il10ra
Nfasc Btla Zdhhc3 Cdca4 Slc28a3 Pcdha2 Hbs1l Slc2a3 Sdhaf2 Sdc4 Tmem216 Cadps Galnt4 Agps Pheta2 Zbtb33 TP63 Prdm15 Trhde Rab23 Dio3 Xiap Afdn Them6 HLA-DOA
Synpo Ucn2 Eif4e Etv4 Kcnk13 Zyx Il31ra Lamtor3 Tmem87b Clmn Ptch1 Slc2a2 Dnajc11 Rab3b Tceanc2 Igf2 Cpeb3 Vps37c Paip2b Impact Il6ra CLLU1 Eya1 Paqr8 Mov10
Zbtb49 Csmd1 Cd40 Selenoi Sec24a Col4a4 Atxn3 Cacnb1 Ubn2 Fstl1 Ankrd13b Fez2 Snx11 ZNF362 Shisa9 Mtus2 Zmym2 Amer3 Szt2 Lamc2 Dhcr24 Ttbk1 Ubr3 Mbd2 Prpf38a
Desi2 Wdfy1 Prkca Pip4p1 Swap70 Rpusd2 Shisal1 Tap1 Ppp2r1b Pax5 C3ORF18 Rabgef1 Camk2d Itpripl2 Usp10 Kpna3 Cdc37l1 Ago1 Efcab14 Syt3 C20ORF27 Sc5d Fkbp3 Ankrd12 Rnf169
Mvb12b Lrrc59 Vapb Ccnd1 Actr2 Arl2 Trim68 Zw10 Bltp3a Kl Hoxa3 Slc6a20b Pappa2 Ppie Rab15 Ndst1 Adamts14 Opa3 Slc4a4 Mycbp2 Mamstr Fbp2 Sec14l1 Capn6 Ankrd34b
Thap3 Dennd10 Cnnm2 Rai1 Usp2 Mios Jakmip3 Caprin1 Tasp1 Card10 Mfn2 Gnl3l Prpf40a Mast4 Aebp2 Bsn Fmn2 Kank1 Get4 Nrg2 Cpne3 Gna12 Trim25 Ppme1 Gan
Sfmbt2 Cplx2 Tnfsf9 Asxl1 USP6 C16ORF71 Ip6k1 Sema4f Ftsj3 Slc13a3 Gstm3 Exosc10 Pax9 Pgap1 C16ORF52 Cul5 Fgf2 Chd9 Nr2c2 Med29 Calcrl Pik3r1 Actn2 Wfs1 Gprc5a
Nrxn2 Sema6d Pou2f2 L1cam Pskh1 Tfap2b Colgalt1 Pcdha5 Klrg1 Rab9b Phip Fam91a1 Srrm4 Ldhd Irs1 Lims1 Vax1 Marchf5 Plekhm3 Ash1l Hs3st4 Ahsa2 Pdyn Cyp26b1 Psen1
Igfbp5 Lsamp Slc38a12 Spred1 Coro1c Zdbf2 Kcnab2 Cd80 Plxna1 Scn4a Usp44 Kat2b Lhx6 Nlrx1 Zc3h11a Mcph1 Susd4 Lmnb2 Clic4 Slc41a3 Ap3d1 Fhip2b Dlgap2 Gdnf Pnrc2
Glis3 Marchf1 Tspan3 Dctd Osbpl11 Nav1 C2ORF72 Angpt1 Nkd1 Ky Ccdc127 Ist1 Ppfia4 Zbtb34 Nanos1 ZNF438 Capn1 Fastkd2 Riox2 Paxip1 Grb2 Nudt16 Zfyve28 Api5 Nudt13
Cry2 Chek1 Dll4 Nudcd3 Bcl2l10 Sema6a Prkaca Dtna Gins4 Tada2b Asap1 Atp2a2 Slc34a1 Meltf Baz2a Clcn3 Prps1 Ptgfrn Derl3 Ulk2 Tfeb Maml1 Srgap2 Inpp4a HTR3E
Nalf2 Cdk12 Rhobtb2 Strbp Tnfaip1 Zbtb8b Zfp697 Ppm1d Stac Hagh Kcnq5 Lox Htt Qki Slc36a1 Zscan18 Limd2 Srp14 Wnk3 Slc12a2 Rasgef1b Patl1 Stk33 Rnf180 Pla2g15
Aldh5a1 Fubp1 Syde2 G2e3 CYP4F11 Nptx2 Nrn1 Creb5 Ube2g2 Tor1aip1 Fgf7 Sap30bp Clstn1 Gga2 Paqr7 Sting1 Zfand3 Zhx3 Ints6l Caln1 Grid1 Cdh22 Sec22a Tshr Sp5
Mgat4b Otub2 N4bp1 Afap1l1 Plxna2 Tmem51 Trem1 Mrpl19 Thoc3 Pcdh19 Igsf3 Atp11a Dnmbp Znrf2 Ahnak2 Erbb4 ZNF420 Cyp2u1 Hipk1 Golm2 Fnbp1 Slc4a10 Tcn2 Prr14l Desi1
Eps8l2 Sim1 Chd6 Pitpna Wdr20 Sstr1 Tle4 Rbm6 Cd47 Tmem237 Spcs3 Ado Vwa5a Il17ra C7ORF43 Cds2 Krt77 Nt5c2 Macc1 Ly6e Tll1 Mreg Nup50 Chrna6 Nup210
Cox6b2 Ago3 Rbms2 Arhgdia Lnx1 Rims2 Szrd1 Myb Dcc Ly9 Uspl1 Mbl2 Chpf Scn2b Chrna3 Gopc Pls1 C1qtnf1 Pnpla6 Rassf10 Pcdha7 Bckdhb Il25 Kcnv1 Zfp326
Sertm1 Wdr72 Rnd2 Nos1ap Ccm2l Reep2 Rprd1a Ccnj Bcl9l Spag7 Vamp1 ANGPTL5 Tfap2c C9ORF3 Xpo4 Anks1 Gpr62 Med22 Otud6b Foxp2 Pcsk7 Ppp1r2 Bub3 Rab11fip3 E2f3
Rnd3 Cnot7 Ncs1 Fasn Zfp704 Fut4 Kif5c Ret Pigz Rcl1 Zfp91 Fhdc1 Ptk7 Tmem186 C9ORF139 Socs6 Arrdc4 Glg1 Ism1 Acadsb Uba1 Akirin1 Wscd2 Wnt3a Ttll6
Etv1 Nacc2 Usb1 KRTAP4-5 Mrps6 Mga Gpd1l Scn3a Mtdh Zmat3 Shroom4 Triobp C8ORF44-SGK3 ZNF582 Sdhc Fbxo33 Rhbdf2 PNMA6A Qrich2 Btbd2 Klhl15 Abcd4 Pip5k1c Wsb1 C12ORF76
Clint1 Slc39a9 Akt2 Ak2 Gal3st3 Akain1 Hmga2 Ubfd1 Tmem214 Omg Pcdha4 Slc24a4 Crebrf Sntb2 Dcun1d5 Lurap1l Mapk1 Plagl1 Ubiad1 Itgam Dcdc5 Uba6 Als2 C10ORF111 Tbp
Cbl Itga2 Rbbp4 Phc1 Rfwd3 Gpsm1 Atm Clcn5 Ctps1 Mc5r Foxj1 Bcap29 Pbxip1 Sipa1l2 Sh3rf3 Slc26a2 Fam217b Erich3 Fbxo21 Myo1d Marchf4 Tshz2 Lpin2 Gch1 Asb15
Hectd4 Sh3bp2 ATAD3C Foxn2 Zc3h6 Timm13 Spire1 Mgat4a Calcr Rubcnl Chka Rps6kl1 Ctns Acox1 Vps53 Acsl6 Trim66 Sidt1 Skap2 Gfi1 Setd3 Zfp217 Tut1 Lnx2 Islr
Prdm4 Tnfsf12 Nsf Fosl1 Serinc1 Hmbox1 Kdsr Spty2d1 Asf1b Cul3 Hlcs Neurl1b Samd5 Fchsd2 Rnf8 Ssu72 Pcdhac1 Masp1 Pcdhac2 Tmod1 Endod1 Ctdspl Ppm1e Krtap26-1 Ralgapa2
Efnb1 Ldaf1 Stxbp5 Ccnd2 Igf1r C9ORF47 Ss18l1 Scly Atg4b Fam107a Armcx1 Actr3b Tmem47 Cenpo Hoxd1 Ubqlnl Kcnj2 Cc2d2a Amph Myo7a Ino80d Ints7 Cyb5b Nuak1 Rapgef3
Mnt Klhl5 Dand5 Kif5b Uqcc1 Mbtd1 Tep1 Tpcn1 Oxnad1 Gabbr1 Ptpn3 Ccdc198 Elovl5 KLLN Dctn5 Tfap2a GAGE1 Mdm4 Scml4 Alpk1 Atxn7l1 Fgf3 Zswim5 Neurod4 Grap
Mpp2 Ppp1r13l Trak1 Mex3c Tent4b Bclaf1 Srpk1 Shb Sema3d Cideb Tmem229b Dclk1 Taok3 Slc22a23 Cmc4 Clock Sptlc1 Cpxm2 Fbxo28 Tmem64 Cd200r1 Tbrg1 Gjb2 Usp24 Fndc7
Kif21b Pdap1 Inpp5a Cdc42se2 Zbtb5 ZNF449 Atg13 Tmem245 Hycc1 Phactr2 Slc35f2 Dip2a Cyb561d1 Mrap2 Vwa8 Tenm2 Wasf3 Slc5a3 Ptpa Atp7a Bptf Ccnd3 Bahd1 Brpf3 Fam81a
Stk4 Zfp507 Pcyt1b Mief1 Med20 Cldn19 Slc25a23 Adgrd1 Zbtb46 Ldlrad3 Ghr Pafah1b1 Nop10 Usp12 Rnf181 Slc25a10 Acbd3 Cab39l Sptbn2 Pcdha12 Smad4 Wee1 KIAA0586 Zxdc Yap1
Lamp2 Ccdc88c Gask1b Urb2 Chic1 Vash2 Sec24b Atxn7l2 Zfp445 Atad2b Crebbp Klhl22 Aqp5 Btk Glce Dhrs9 Ogdhl Erlin1 Dync1li2 Sufu Nwd2 Mturn Rps6kc1 Coa5 Ksr2
Cux2 Usp53 Espnl Ddx3y Lynx1 Cdc40 Atxn7l3 Htr2a Nubpl Hadhb Tdrd6 Rad51d Sv2b Ocrl Rps19bp1 Stk40 Slc39a10 Lpp Elovl6 Adamts3 Sytl5 Rd3 Maea C11ORF87 Sox5
Styx Card14 Atp8b4 Abce1 Il6st Ppp1r12b Sowahd Trim35 Ttc17 P2rx2 Irak2 Xpo7 Ammecr1 Ccnt2 Kctd4 Cpa4 Pakap Arrb1 Epb41l1 Ccdc8 Hspa12a Stat2 Ccdc68 Abcc9 Inpp5e
Tnrc6b Prkci Klhl23 Stk38l Oxsr1 Cast Ednrb Trim36 ZNF576 Ankrd46 Stxbp4 Polr3f Helz Phox2b Nfkb1 Asap2 Prss23 Cyb561 Pank1 Bmpr1b Hoxb4 Rapgef2 Epha7 Kif9 Lrrc58
Kctd10 Enthd1 Fnbp1l Macroh2a1 Nfe2l1 Capza2 Gpd2 Tnfsf15 Slc41a1 Slc4a8 Trf Reck Pcmt1 Kif17 Col4a3 Pik3c2b Egln3 Dpp9 Zer1 Reep4 Erg Cyb5d1 Ube2z Srcin1 Mms22l
Nabp1 Smarca1 Eya3 Slc18b1 Dipk1c Dcp1a Usp46 Gpam C16ORF82 Fnip1 Fcsk Nf1 B4galt7 Klhl42 Pth Prkn Cabp1 TMEM155 DNAJC25-GNG10 Nadk2 B3galt5 Tmem106b Ubox5 POC1B-GALNT4 Hoxc9
C1QTNF8 Ywhah Nebl Wnt2b Spry3 Sez6l Esr1 Dr1 Atp7b Aacs Mrps10 Slc22a3 Ythdc1 Rnf40 Ubr1 Slc22a7 Klhl8 Golga1 Wnt4 Entrep2 Usp31 S100z Zfp106 Pofut1 Sntb1
Atp1b4 Ntn1 Prmt6 Cbx6 Ccdc90b Glul Shq1 Champ1 Cntnap1 Dennd6a Tmie Hdac4 Jrk Fut9 Tmem129 Tmprss11f Gls2 6430548M08Rik Ipo9 Adcy9 Kctd16 Galnt2 Prkar2a Kif23 Repin1
Rab32 Psca Mylk2 Zfp82 Cd44 Dctn4 Lrrc3 Rassf6 B3gat1 Marchf9 Trpc1 Zbtb39 Cog6 Igsf9b Ube2k Med26 Smarcc2 Sec22c Mob3b Dcaf17 Lrch4 Zc3h8 Itsn1 Rab1b Csdc2
Foxa3 Fshb Alg2 Luzp1 Kctd2 Cspp1 Dyrk2 Lrrc49 Lmo4 Vps33b Chl1 Mdga2 Hipk2 Kcnc1 Parm1 Rab20 Stk24 Glp1r Mfng Ift27 Amer1 Btrc Eif2b2 Lrch1 Abcd3
Dennd5a Krtap1-5 Galnt7 Marveld1 Rictor Prr27 Zeb1 Ttc33 Raph1 Osbpl7 C10ORF105 Adcy5 Akt3 Alad Sox6 Tex14 Tk2 Flot2 Fam110b Magix Sema5a Cdk6 Dbn1 Mef2a Cd28
Meak7 Dok7 Slc24a3 Plekha5 Dip2b Bcl2 Tbc1d10b Phka2 Ssh1 Pdzk1 Zfhx3 Cdc23 Slc9a2 Sil1 Traf3 Amacr Pbx3 Ajap1 Dmpk Phtf2 Wdr82 Ube2d1 Onecut2 Commd9 Tspyl2
Gnpnat1 Usp32 Rnf38 Mre11a Sfta3 Aff4 Fra10ac1 Tomm70a Rhoh Zfp93 Sorbs1 Map2k1 Icmt Eif4g1 Gck Rragc Supt4a Acad8 Prkrip1 Zfp367 Snrk Nbeal2 Fads2 Kctd15 Foxi2
Zbtb40 Emc6 Pi15 Zbtb44 Frzb Sall3 Borcs6 Fam20c Fgf9 Senp6 Tram1 Calu Cdkl3 Usp8 Ski Adarb1 Adgrl1 Ina Mybl1 Slc12a1 Ppfia3 Sult4a1 Epha3 C5ORF51 Angpt2
ANXA8L1 Osbpl3 Ibtk Ccsap Otud4 Tubgcp3 Acvr2b Pcdha11 Adam22 Slc22a15 Abcb8 Cmpk1 Tmc7 Zfp64 Otud3 Acvr1b Rhoc C10ORF55 Jam3 Rbm33 Stau2 Pld3 Plxna4 Shisa5 Rnf138
Pla2r1 Eif4b Ppm1l Pdlim4 Bcl9 Sobp Crebl2 Mras Sesn1 Foxo3 Tor1aip2 Dnajc16 Smtnl2 Slc2a5 Ago2 Ihh Glis1 Zfp622 Rad51b Bmpr1a Tlk1 Kmt2a Nav2 C14ORF166 Mxd4
Hmga1 Ednra Atf6 Zdhhc20 Ntrk2 Unc13a Adgre5 Map7d2 Bhlhe40 A4galt Rgs16 Nynrin Ttyh3 Cinp Pex7 Slc11a2 Arpp21 Gcnt3 Setbp1 Wwc1 Tbl2 Cep350 Metap1 Pex13 C1ORF21
Ccnyl1 Rapgef6 Tm9sf3 Ifnk Larp1 Dnajc8 Atrx Wasl Map2k4 Xpr1 Etnk1 Pan3 Wars1 Cdc14a Mex3a Rps6ka3 Rad9a Ralbp1 Pdk3 Cbfa2t3 Nr2f2 Arcn1 Pcdha9 Son Rab3gap1
Grem2 ZNF282 Ppp2r2c Lpar4 Slc20a2 Ccser2 KIAA1755 Lyplal1 Sidt2 Mical3 Sptlc3 Opa1 Celf2 Cav1 Insyn2a Fan1 Casr Cars1 Zfp365 Cntd1 Pim3 Hectd1 Arnt2 Btf3 Ide
Snrnp200 Epha5 Pcsk1n Wipi2 Nkx2-1 KIAA0895 Usp25 She Mxd1 Fmn1 Cxcl10 Tbc1d20 Ppcdc Rbms1 Fbxl2 Ttc39c Svip Ccdc137 Arhgap20 Mbp Ptcd2 Brd3 C2cd2 Nup98 Sapcd2
Samd4 Cdc27 Lhx1 Zscan2 Rspo3 Unc13d Tmem164 Herpud2 Tmem65 Kank2 Zkscan1 Cilk1 Clxn Scd1 Fkrp Ywhag Fosl2 Htr4 Meaf6 Dixdc1 Cldn1 Elac1 Rnf41 Srprb Ston1
Kctd5 Tchp Hs2st1 Abcg4 St8sia1 Jade2 Kcnk10 Zfp148 Vtcn1 Pcdh9 C20ORF196 Tnpo1 Pdcd7 Pars2 Smpd3 Bmf Sytl4 Trim2 Fry Dpy19l4 Map1lc3b St8sia3 Krt14 Pag1 Pappa Ccne1
Hgf Atxn7 Mdga1 Ablim1 Peli2 Rnf144b Cttnbp2nl Tmem233 Piwil2 Gadd45g Mpped2 Prom2 Dsel Ppp2r2d TPD52L3 Lrrc8c Trim67 Ppargc1b Vasn Rtl9 Epb41l4b Zbtb41 Smad7 Mcrip1 Bbs2
Arel1 Dock5 Cd2ap KIAA1211 Cfap263 Gfra1 R3hcc1 Sirpa Gabra1 Rad51 Gskip Fzd10 Disp3 Lmx1b Brwd3 Atxn2 Rreb1 Aff2 Fgd4 Kbtbd12 Txndc5 Smim20 Trmu Ell2 Otp
Pcdha6 Nudt4 Arhgap5 Pla2g4a Cbx4 Midn Clec16a Tsc22d2 Serpinb8 Rgs6 Cc2d1b Smurf1 Atpsckmt Parp11 Aqp11 Mknk1 Mafg Colq Clu Ddhd1 Uvrag Stox2 Srsf10 Rtl6 SLC2A14
Pwwp2b Phf24 Depdc1a Pisd Mfap3l Zfhx4 Xk Grk3 Pnma3 Rsbn1 Cenpn Matr3 Pdpr Pprc1 Btaf1 Tlr4 Sbno1 Jarid2 Npy2r Sall1 Ms4a13 Phkg2 Zdhhc22 Fam131a Ppp3cb
Tdg Spin4 Anxa8 Tsc22d1 Ddx3x Pdlim3 Mobp Sec61a1 Srp72 Sdhaf4 Nxpe3 Tmem150c Sirt4 Kcna1 Cpeb2 Ubxn10 Speg Dapk2 Dennd1b Cacul1 C8ORF34 Ube4a Gpr132 Sirt5 Fblim1
Xylt1 Psmb5 Smurf2 Dcaf7 Lzts3 Slc6a17 Rab6a Sel1l3 Slc1a2 Ndor1 Mpped1 Pcdha1 Cdk17 Zbtb38 Prr11 Ccser1 Eif4ebp1 Thbs2 Dhfr Dram1 Scn5a C5ORF15 Hpcal4 Cox11 Gnai3
Ccdc141 Pfkfb2 Pptc7 Ddx54 Mthfr Map3k2 Csnk2a1 Trmt61a Pdlim5 Galc Mkln1 Mapt Mfap2 Elmod1 Sestd1 Hnrnpu Ift38 Sgk3 Gng10 Slc12a7 Pcdha8 Ldlrap1 Dap Chid1 Wwp2
Tmem215 Il18r1 Sppl3 Macf1 Timm22 Kif21a Sla2 Tmem74b Gda Enc1 Mrpl22 Piwil1
